GO term: ditrans,polycis-undecaprenyl-diphosphate synthase [(2E,6E)-farnesyl-diphosphate specific] activity
Species: Candida dubliniensis CD36
Database: Gene Ontology annotations
Description: Catalysis of the reaction: (2E,6E)-farnesyl diphosphate + 8 isopentenyl diphosphate = di-trans,octa-cis-undecaprenyl diphosphate + 8 diphosphate.
Identifier: GO:0008834
Synonyms: di-trans,poly-cis-decaprenylcistransferase activity; di-trans,poly-cis-undecaprenyl-diphosphate synthase activity; undecaprenyl diphosphate synthase activity
Parent terms: is a ditrans,polycis-polyprenyl diphosphate synthase [(2E,6E)-farnesyl diphosphate specific] activity
Aspect: molecular function
Evidence codes: IEA electronic annotation

Genes annotated directly (1):
- CD36_25670 (trans-hexaprenyltranstransferase): contributes to, IEA
